immunodeficiency 35
Homo sapiens, Rat Genome Database disease ontology annotations

A primary immunodeficiency disease characterized by increased susceptibility to mycobacterial infection after BCG vaccination and impaired cellular responses to IL-12, IFN-alpha/beta, IL-23, and IL-10 that has material basis in homozygous or compound heterozygous mutation in the TYK2 gene on chromosome 19p13.2.

Identifier: DOID:0111989
Synonyms: autosomal recessive HIES with atypical mycobacteriosis; autosomal recessiv HIES with atypical mycobacteriosis; Hyper-IgE Syndrome with Atypical Mycobacteriosis, Autosomal Recessive; IMD35; susceptibility to infection due to TYK2 deficiency; TYK2 Deficiency
Parent terms: is a autosomal recessive disease; is a hyper IgE syndrome; is a primary immunodeficiency disease
Evidence codes: EXP inferred from experiment; IAGP association of genotype and phenotype

Genes annotated directly (1):
- TYK2 (tyrosine kinase 2): EXP from CTD; IAGP from ClinVar; IAGP from OMIM; 10 more
